# PMC5709375-41598 2017 16687 MOESM2 ESM.xlsx-468 ALDH1A3 up-Gene

Organism: Homo sapiens
Source: Enrichr library Rummagene signatures
Set type: gene sets mined from supplementary tables of open-access papers
Resource: https://rummagene.com/

Labelled up (65):
- AKR1C1 (aldo-keto reductase family 1 member C1)
- AKR1C2 (aldo-keto reductase family 1 member C2)
- AKR1C3 (aldo-keto reductase family 1 member C3)
- AKR1C4 (aldo-keto reductase family 1 member C4)
- ALDH1A1 (aldehyde dehydrogenase 1 family member A1)
- ALDH2 (aldehyde dehydrogenase 2 family member)
- ANXA8 (annexin A8)
- ANXA8L1 (annexin A8 like 1)
- ARHGEF6 (Rac/Cdc42 guanine nucleotide exchange factor 6)
- ATP13A5 (ATPase 13A5)
- BLNK (B cell linker)
- CACNA1D (calcium voltage-gated channel subunit alpha1 D)
- CATSPERB (catsper channel auxiliary subunit beta)
- CEBPA (CCAAT enhancer binding protein alpha)
- CMYA5 (cardiomyopathy associated 5)
- CNGA2 (cyclic nucleotide gated channel subunit alpha 2)
- CRISP2 (cysteine rich secretory protein 2)
- CRISP3 (cysteine rich secretory protein 3)
- CXCL17 (C-X-C motif chemokine ligand 17)
- CYP27A1 (cytochrome P450 family 27 subfamily A member 1)
- CYP4B1 (cytochrome P450 family 4 subfamily B member 1)
- CYP4X1 (cytochrome P450 family 4 subfamily X member 1)
- DHRS3 (dehydrogenase/reductase 3)
- EGR1 (early growth response 1)
- ELAPOR1 (endosome-lysosome associated apoptosis and autophagy regulator 1)
- EPB41L4A (erythrocyte membrane protein band 4.1 like 4A)
- EYA2 (EYA transcriptional coactivator and phosphatase 2)
- GSDMC (gasdermin C)
- GSTA1 (glutathione S-transferase alpha 1)
- GSTA2 (glutathione S-transferase alpha 2)
- GSTA3 (glutathione S-transferase alpha 3)
- GSTA5 (glutathione S-transferase alpha 5)
- KRT4 (keratin 4)
- KRTAP4-11 (keratin associated protein 4-11)
- KRTAP4-12 (keratin associated protein 4-12)
- KRTAP4-6 (keratin associated protein 4-6)
- KRTAP4-7 (keratin associated protein 4-7)
- MAPK4 (mitogen-activated protein kinase 4)
- MT1X (metallothionein 1X)
- MT2A (metallothionein 2A)
- NFKBIZ (NFKB inhibitor zeta)
- NRK (Nik related kinase)
- PALMD (palmdelphin)
- PDCD4 (programmed cell death 4)
- PELI2 (pellino E3 ubiquitin protein ligase family member 2)
- PLCG2 (phospholipase C gamma 2)
- POU2AF3 (POU class 2 homeobox associating factor 3)
- POU2F3 (POU class 2 homeobox 3)
- RARRES1 (retinoic acid receptor responder 1)
- RTL8A (retrotransposon Gag like 8A)
- RTL8B (retrotransposon Gag like 8B)
- RTL8C (retrotransposon Gag like 8C)
- S100A7 (S100 calcium binding protein A7)
- S100A7A (S100 calcium binding protein A7A)
- S100A7P3 (S100 calcium binding protein A7 pseudogene 3)
- SELENOP (selenoprotein P)
- SESN3 (sestrin 3)
- SLC15A1 (solute carrier family 15 member 1)
- SLPI (secretory leukocyte peptidase inhibitor)
- SPDEF (SAM pointed domain containing ETS transcription factor)
- TCHHL1 (trichohyalin like 1)
- TMPRSS4 (transmembrane serine protease 4)
- YME1L1 (YME1 like 1 ATPase)
- ZBTB7C (zinc finger and BTB domain containing 7C)
- ZPLD1 (zona pellucida like domain containing 1)

Study: PMC5709375
